# PD135193

Organism: Homo sapiens
Source: Probes & Drugs

Targets (4):
- TYK2 (tyrosine kinase 2): covalent
- JAK2 (Janus kinase 2): covalent; biochemical pActivity 5.62
- JAK3 (Janus kinase 3): covalent; biochemical pActivity 7.09; cellular pActivity 6.33
- JAK1 (Janus kinase 1): covalent; biochemical pActivity 5.77
